Organism: Mus musculus
Source: MSigDB 2026.2.Mm, Mammalian Phenotype Ontology

Members (402):
Trpv1 Ctf1 Rpl26 Rnf31 Ghrhr Lta C2cd5 Pank1 Limk2 Commd3 Ntsr1 Acot12 Synm Hoxc10 Il5 Tulp4 Pcsk1 Snrpn Kng2 Npr3 Wdtc1 Dmd Gstp1 Oca2 Col2a1
Hdc Stc2 Myt1l Ppt1 Ptcd1 Rnd2 Icam1 Cyp19a1 Sim1 Mfap2 Fam170a Txndc2 Il6 Tacr3 Dkk1 Bag3 Usp17lc Idua Corin Adipoq Ncoa1 Dclre1c Ccdc198 Ghr Lyrm2
Oma1 Als2 Tmprss9 Npy5r Ikbkb Kdm4b Sprn Sergef Prlh Becn2 Gnrhr Rai1 2810408A11Rik Cspg4 Celf4 Acadvl Zc3h4 Smarca2 Gja8 Grb10 Ksr2 Pex11a Lep Tyk2 Ddo
Bpnt2 Parvb Htr1b Sptbn1 Gpr45 Spin4 Kdm8 Htr2c Per2 Mob1a Sqstm1 Neil1 Oprm1 Retnlb Lepr Nmu Vcp Slc6a9 Acan Rb1 Rras2 Kbtbd13 Prss53 Stat5b Trim8
Serpinb7 Ptger1 Fen1 Zg16 Inpp1 Tgm2 Socs2 Tlr5 Igsf1 Igfbp3 Mstn Ttc9 Grm8 Otp Col1a1 Drd2 Mir505 Bbs12 Cops4 Ttc21b Rnase1 Amfr Ptpn3 Plscr3 Fahd2a
Sugct Klhdc2 Tardbp Cmklr2 Hnf4g Ndufaf6 Tac2 H19 Pxylp1 Dnm1l Tmem132b Lmna Gpr107 Lrrc3 Mc4r Fshr Cldn12 Terf2ip Txndc16 Aff4 Bbip1 Mc3r Nhp2 Ces2a Acot13
Prmt7 Csnk1g2 Atp8a1 Rapgef3 Ebf4 Dnmt3a Pik3c2g 4931422A03Rik Hdac6 Tmod1 Ino80e Selenom Mkks Aga Plxnb2 Fcrl2 Spn Ace 2010003K11Rik Hsd17b3 Nucks1 Ptgs2 Pon3 Fgf21 Gpc3
C1qtnf9 Lgals3 Npy1r Bbs7 Prdx3 Gcg Irs2 Cdkn2c Iapp Pyy Cartpt Pnpla2 Esr2 Alkbh7 Plekha1 Acat2 Ankrd26 Vegfb 2310065F04Rik Ankrd9 Prl3c1 Ncoa3 Gucy2c Kptn Alms1
Adcy3 Ttll7 Mrps17 Ank2 Trarg1 Dnajb4 Pnliprp1 Peg3 Cpe Ppm1l Ube3a Itpr3 Brs3 Igf2r Lingo2 Slc52a3 Gm26330 Cer1 Adprs Ptch1 Cep19 Zhx3 Trnt1 Wdr13 Cbl
Cacna1e Cdkn1b Gck Snap25 M1ap Hfe Hsf2bp Esr1 Pnpla1 Selenov Hltf Magel2 Cyp4x1 Bdnf Prep Pla2g10 Ces1g Hprt1 Tmem18 Cbx7 Plac8 Gap43 Enho Zbed6 Bcam
Atxn2 Calm1 Etl4 Clock Gt(ROSA)26Sor Bbs9 Mir592 Marveld2 Insig2 Trim32 B3gnt5 Brd2 mt-Tl1 Bbs2 Gnas Fgl1 Ppp1r3a a Cdkn1a Sult2a8 Lpl Dis3l2 Slco2b1 Ralgapa1 Gdf15
Acot8 Ppp2r5c Psat1 Bbs1 Ecrg4 Atp1a2 Mmp9 F2r Scnn1a Akp3 Mep1b Tnf Trpc1 Nos2 Ttc8 Hrh1 Ar Il1r1 Ppara Akr1b7 Smg1 Plppr5 Bbs5 Lyz3 Azgp1
Gnrh1 Rnf10 Dio1 Thra Zeb1 Hr Angptl6 Scimp Wdr45 Pde3b Trappc9 Trp53inp1 Myd88 Gpr12 Nhlh2 Fgfr4 Ptpn13 Lin9 Sgcb Inhba Nos3 Snx11 Ffar2 Hpdl Serpina12
Prlhr Bbs4 Selenow Gprasp2 Lhcgr Neu2 Lztfl1 Slc5a2 Epm2a Pdgfd Tmem182 Rdh1 B9d1 Sost Bloc1s6 Tub Adam17 Cdk4 Lta4h Thbs3 Npb Clcn7 Uso1 Capn5 Mecp2
Plekhn1 Sec16b Pomc Anxa7 Fas Eps15 Jarid2 Sel1l2 Slc47a1 Trpm6 Grn Hint2 Gpr61 Ceacam2 Csmd1 Crtc1 Smad3 Npy2r Wdr11 Arhgap18 Gstp2 Fmr1 Aida Acbd5 Snap29
Brca1 Prdx5 Med28 Csf2 Nf1 Ldlr Sptbn2 Bbs10 Stard5 Tatdn1 Mthfd1 Ryr1 Mtus1 Agrp Shank3 Mrap2 Ppp1r12b Nuak2 Prkdc Kdm3a Klf6 Ezh2 Arnt2 Gpr39 Synj2
Snx5 Ahr

Gene set: MP_INCREASED_BODY_SIZE
larger than average body weight, height and/or length of an organism compared to controls
Exact source: MP:0001264
